Organism: Homo sapiens
Source: miEAA, miRPathDB GO Molecular function mature

microRNAs (4):
- hsa-miR-1233-5p
- hsa-miR-186-5p
- hsa-miR-4710
- hsa-miR-6778-5p

microRNA set: semaphorin receptor activity
